Disorders of menstruation and other abnormal bleeding from female genital tract
Homo sapiens, Enrichr library PheWeb 2019

Set type: genes mapped to variants associated with a trait
Resource: http://pheweb.sph.umich.edu/

Genes (36):
- RGS7 (regulator of G protein signaling 7)
- GNB1 (G protein subunit beta 1)
- AC131935.1
- PIEZO2 (piezo type mechanosensitive ion channel component 2)
- SYNGR1 (synaptogyrin 1)
- PGBD5 (piggyBac transposable element derived 5)
- PCSK2 (proprotein convertase subtilisin/kexin type 2)
- FAT3 (FAT atypical cadherin 3)
- TBL1XR1 (TBL1X/Y related 1)
- KDM4C (lysine demethylase 4C)
- FRMD4B (FERM domain containing 4B)
- FSTL5 (follistatin like 5)
- FAM216B (family with sequence similarity 216 member B)
- ATP1A1 (ATPase Na+/K+ transporting subunit alpha 1)
- EDEM3 (ER degradation enhancing alpha-mannosidase like protein 3)
- SEM1 (SEM1 26S proteasome subunit)
- SLC6A6 (solute carrier family 6 member 6)
- ITGA4 (integrin subunit alpha 4)
- PRKAG2 (protein kinase AMP-activated non-catalytic subunit gamma 2)
- CNTLN (centlein)
- GIGYF2 (GRB10 interacting GYF protein 2)
- DMRT3 (doublesex and mab-3 related transcription factor 3)
- POLQ (DNA polymerase theta)
- RYR2 (ryanodine receptor 2)
- GLUL (glutamate-ammonia ligase)
- NOX3 (NADPH oxidase 3)
- STXBP5L (syntaxin binding protein 5L)
- ERC2 (ELKS/RAB6-interacting/CAST family member 2)
- FGF14 (fibroblast growth factor 14)
- GLB1 (galactosidase beta 1)
- RWDD4 (RWD domain containing 4)
- WWOX (WW domain containing oxidoreductase)
- RIMS1 (regulating synaptic membrane exocytosis 1)
- TNFSF11 (TNF superfamily member 11)
- RP11-497E19.2
- TMTC2 (transmembrane O-mannosyltransferase targeting cadherins 2)
